Organism: Caenorhabditis elegans
Source: WormEnrichr library Coexpression Predicted GO Biological Process 2018
Set type: genes predicted for the term from their co-expression with genes already linked to it

Genes (198):
aps-1, aqp-1, arl-1, asg-1, asg-2, atp-5, B0250.5, bckd-1B, C11D2.7, C14B9.10, C25G4.2, C32E8.9, C34C12.8, C43E11.9, C45E5.1, C47G2.3, cex-2, ciao-1, clk-1, clpp-1, coa-6, coq-3, coq-5, cox-15, cox-17,
cox-6A, cox-7C, cpr-8, cps-6, cpz-2, cri-3, cuc-1, cyc-2.1, cyn-3, dad-1, daf-31, ddp-1, der-2, dhod-1, djr-1.1, dlc-2, dnj-21, dph-3, dpm-1, ech-5, ech-7, eif-2beta, eif-3.F, eif-3.K, emg-1,
etfa-1, exos-7, F07A11.5, F09E5.3, F37F2.2, F45G2.8, F45G2.9, F53E10.6, F58F12.1, fecl-1, gas-1, got-1.2, gsto-1, gta-1, gtf-2A2, haao-1, har-1, hmgs-1, hrg-4, ife-1, ife-2, immp-1, iscu-1, K12H4.3, let-754,
lias-1, lon-3, lon-8, lpd-8, lsm-6, mai-2, manf-1, mev-1, mlc-2, mppa-1, mrpl-1, mrpl-10, mrpl-11, mrpl-13, mrpl-16, mrpl-2, mrpl-20, mrpl-23, mrpl-24, mrpl-39, mrpl-41, mrpl-47, mrpl-51, mrpl-55, mrpl-58,
mrps-11, mrps-12, mrps-15, mrps-17, mrps-18A, mrps-18B, mrps-2, mrps-21, mrps-24, mrps-6, mrps-7, mtss-1, natb-1, ndab-1, ndab-2, ndua-7, ndub-3, nduf-6, nduf-7, nduf-9, ndus-8, nduv-2, ndx-4, nobh-1, nol-16,
npp-20, nspg-6, nubp-1, nuo-4, pfd-1, pfd-5, pfn-3, phb-2, popl-7, prdx-6, psmd-9, psme-3, ptps-1, R07E4.3, R102.4, R10E4.9, rab-19, romo-1, rpl-10L, rpl-14, rpl-22, rpl-26, rpl-29, rpl-34, rpl-35,
rplp-1, rps-15, rps-16, rps-19, rps-23, rps-9, rsl-24D1, sdhd-1, sec-61.B, sec-61.G, sel-9, slc-36.2, sod-2, spcs-1, spcs-3, swt-7, T02G5.7, T02H6.11, T27E9.2, taf-13, timm-17B.1, timm-23, tin-10, tin-13, tin-9.1,
tmed-4, tmem-208, tomm-20, tomm-7, trx-4, ubc-14, ubh-3, upb-1, vha-1, vha-17, vha-4, W09C5.1, Y116A8C.30, Y22D7AL.10, Y39B6A.3, Y39B6A.34, Y47D3A.21, Y82E9BR.3, ZK1127.4, ZK1127.5, ZK512.4, znf-593, znf-622

Gene set: mitochondrial respiratory chain complex I assembly (GO:0032981)
